Organism: Gallus gallus
Source: Gene Ontology annotations
Aspect: biological process
Evidence codes: IBA biological aspect of ancestor; IEA electronic annotation; IEP expression pattern; IMP mutant phenotype

Genes annotated directly (10):
- CHD7 (chromodomain helicase DNA binding protein 7): involved in, IBA; IEA
- EPHB2 (EPH receptor B2): involved in, IEA
- KCNQ1 (potassium voltage-gated channel subfamily Q member 1): involved in, IEA
- MYO6 (myosin VI): involved in, IBA
- SOBP (sine oculis binding protein homolog): involved in, IBA
- SOX21 (SRY-box 21): involved in, IMP (occurs in ear hair cell) PMID:23071561
- TBX3 (T-box transcription factor 3): involved in, IEA
- TMIE: involved in, IBA
- WNT3A (Wnt family member 3A): involved in, IMP PMID:12941626
- ZIC1 (Zic family member 1): involved in, IEP PMID:12666207

Further genes annotated to more specific terms (20):
CLRN2, HOXA1, IGF1, LOC121107687, LRIG1, LRIG2, LRIG3, MYO3B, NBL1, NECTIN1, NECTIN3, OTOP1, PDZD7, POU3F4, PROX1, SPARC, TBX2, TCAP, TTC39C, WHRN

GO term: inner ear morphogenesis
The process in which the anatomical structures of the inner ear are generated and organized. The inner ear is the structure in vertebrates that contains the organs of balance and hearing. It consists of soft hollow sensory structures (the membranous labyrinth) containing fluid (endolymph) surrounded by fluid (perilymph) and encased in a bony cavity (the bony labyrinth). It consists of two chambers, the sacculus and utriculus, from which arise the cochlea and semicircular canals respectively.
Identifier: GO:0042472
Parent terms: is a embryonic morphogenesis; part of ear morphogenesis; part of inner ear development
Child terms with annotated genes: auditory receptor cell morphogenesis (4); otolith morphogenesis (5); semicircular canal morphogenesis (5); otic vesicle morphogenesis (2); cochlea morphogenesis (7)
